Organism: Xenopus tropicalis
Source: Gene Ontology annotations
Aspect: molecular function
Evidence codes: IEA electronic annotation

Genes annotated directly (1):
- ggact (gamma-glutamylamine cyclotransferase): enables, IEA

GO term: gamma-glutamylaminecyclotransferase activity
Catalysis of the reaction: epsilon-(L-gamma-glutamyl)-L-lysine = L-lysine + 5-oxo-L-proline.
Identifier: GO:0061929
Parent terms: is a amidine-lyase activity
